GO term: amylin receptor 3 signaling pathway
Species: Gallus gallus
Database: Gene Ontology annotations
Description: The series of molecular signals initiated by an extracellular amylin, or another ligand, combining with an amylin receptor 3 (AMY3), a G protein-coupled receptor complex, on the surface of the target cell. The AMY3 signaling pathway can also be initiated by the amyloid-beta complex. AMY3 signaling results in increased import of calcium ions into the cytosol across plasma membrane, increased phosphorylation of ERK1/2, Act, and a PKA regulatory subunit II, as well as increased expression of cFos.
Identifier: GO:0150061
Synonyms: AMY3 signaling pathway
Parent terms: is a amylin receptor signaling pathway
Aspect: biological process
Evidence codes: IEA electronic annotation

Genes annotated directly (2):
- CALCR (calcitonin receptor): involved in, IEA
- RAMP3 (receptor activity modifying protein 3): involved in, IEA
